Organism: Danio rerio
Source: Alliance of Genome Resources curated wild-type expression
Aspect: zebrafish anatomy

Genes expressed here (1):
- nr5a2 (nuclear receptor subfamily 5, group A, member 2): (Pharyngula:Prim-5, RNA in situ) PMID:16162335

Structure: slow muscle cell somite 7
A muscle cell that is small, darkly colored, with high lipid and mitochondrial content. Slow muscle cells are located superficial to the fast muscle cell in the myotome of somite 7.
Identifier: ZFA:0000973
Synonyms: slow muscle cells somite 7
Parent terms: is a slow muscle cell; part of myotome somite 7
